Saccharothrix espanaensis DSM 44229: curated Gene Ontology annotations
Source: UniProt-GOA
Evidence codes: EXP inferred from experiment

(-)-E-beta-caryophyllene synthase activity (molecular function, GO:0080016)
- ptlA ((-)-beta-caryophyllene synthase ((2E,6E)-farnesyl diphosphate cyclizing)): enables, EXP PMID:27829890
